TEAD4 HEPG2 HG19
Homo sapiens, ChEA3, ENCODE ChIP-seq library

Content: genes bound by the factor in one ENCODE ChIP-seq experiment

Putative targets (216):
ABCB8 ADAT2 AFF1 AFMID ALG10 AMACR AMOTL2 AMT ANKRD1 ANP32E APEH APOA1 APPBP2 APRT ARHGAP1 ARL16 ARL6IP1 ATAD2 ATP5MF ATP5MF-PTCD1 BCL6 BSG CAMKMT CAVIN2 CBX5
CCL20 CCN2 CCNT1 CD2BP2 CDC37L1 CENPU CITED2 CLTB CLTC CLU COX17 COXFA4 CRLS1 CTDSP2 CYTOR DDIT3 DDX19A DLEU1 DNAJB5 DPAGT1 DUSP6 DYNC2I2 E2F6 EAPP EIF3F
EIF3M ERBB3 ESRP2 EXOSC8 FABP1 FAM169A FAM186A FASTKD1 FBXO38 FGA GCNT2 GGCX GIN1 GINS1 GLIPR1L1 GMPR2 GPC6 GRN GSTA4 GXYLT1 H2BC4 H4C3 H4C8 HEATR1 HGS
HIVEP2 HSPBAP1 IDH3B IER2 IER3 IPO4 IRF2BPL KANK3 KCTD11 KDM4C KIFBP KMT2E KMT2E-AS1 KNL1 KPNA2 KPTN LARS1 LATS2 LDHA LEAP2 LINC00313 LINC00479 MAGI1 MALAT1 MAP3K13
MCCC1 MED16 MIR22 MIR3648-1 MIR4521 MIR663A MOGAT3 MTIF2 MYH7 MYL12A NANP NEMF NGEF NR4A3 NSL1 PAPSS1 PCK1 PCM1 PDSS2 PEX13 PEX3 PHKG2 PHLPP1 POC1A POLR1F
PREPL PRKCI PSMA6 PTMA PTPN14 PTPN23 PTPRK RAB11B RAD23A RAD23B RBM17 RBM22 RC3H2 RCHY1 REXO4 RMRP RNF207 RNU11 RNU4ATAC RNU6ATAC RPL27 RPL32 RPL36 RPL5 RPPH1
RPS13 RPS3A RSRC2 SBDS SBDSP1 SELENOI SEPHS2 SEPTIN10 SERPINB9P1 SH3TC2 SIX5 SKA2 SLC25A51 SLC35B1 SLC45A4 SLC7A11 SMARCD2 SMNDC1 SNRPD3 SORL1 SOWAHC SPAG16 SPRY1 SRSF3 ST20
STAMBP STX10 STXBP3 SYNJ2 TATDN3 TBC1D20 TCTN3 TEAD1 TEAD4 TGFBR2 TGIF2 THAP6 THUMPD1 TIMM23 TM9SF1 TMF1 TMT1B TOMM20 TRIM15 TRUB1 TTC32 TTI2 TUBG2 TYW1 U2SURP
UEVLD UGP2 UGT2B7 UNK VKORC1 WBP11 WBP4 ZMIZ1 ZNF165 ZNF169 ZNF341 ZNF408 ZNF490 ZNF76 ZNF791 ZNF799
